Organism: Homo sapiens
Source: Enrichr library Rare Diseases AutoRIF ARCHS4 Predictions
Set type: genes associated with a disease
Resource: https://amp.pharm.mssm.edu/geneshot/

Genes (200):
PLEKHM2 GNS OSCAR TEP1 FOSL2 SQOR ELF4 CCR5 PLXND1 CTSB C1QC ACSL1 FCGRT MAN2B1 NFKB2 CLCN7 TLR2 ICAM1 PPP1R12C EML3 RAPGEF1 KCNQ1 RNF19B DHX58 TBC1D2B
EHD1 IER3 MOB3C STAT6 EHD4 NCF2 TLN1 RAB5C SUSD6 SECTM1 MVP STX11 PIK3AP1 ABCD1 LAMP1 ANXA11 ARAP1 TYK2 LILRB2 RPS6KA1 PML ZNFX1 GNAI2 ARHGAP27 METRNL
GRN SPHK1 SPI1 TOM1 TNFAIP2 RXRA LRP10 PLAUR ZDHHC5 PTPN1 SRC HCK CD4 TLR4 MAP2K3 MAP3K11 SIGLEC1 TAP1 TMEM127 MYH9 PIK3R5 PSAP TNS3 TYMP TRIM25
TNIP1 SPSB1 FMNL1 CTDSP1 SOCS3 PARP12 SEPTIN9 PLEKHO2 GAK ZC3H12A STK40 PIM3 RHOG RAB35 CHMP4B MOGS IFNGR2 USF2 FBRS ITGAX IL10RA EFHD2 PFKFB3 TRAF1 LASP1
PNPLA6 TGFB1 SUN2 H6PD ARHGAP31 CHPF2 CTSZ TFE3 IL4R RELB LYN GRINA TNFRSF1A NADK TGOLN2 ZYX LGALS9 TNFRSF14 ARHGEF11 PILRA THEMIS2 WDR81 STXBP2 LITAF TPCN1
AMPD3 TPP1 PRKCD CYTH1 TGFBR2 LILRB4 CREG1 FURIN EHBP1L1 GPR84 CD163 GBP2 SDF4 PICALM CCR1 UPF1 OGFR NUCB1 SIRPA PACSIN2 SH3BP1 MAPKAPK2 VASP TICAM1 TNFRSF1B
GRAMD1A STAT3 KLF13 IGF2R NFKB1 AP5B1 HLA-B PPARD LILRB3 DNM2 IL13RA1 NINJ1 TMBIM1 ISY1-RAB43 HLA-E BCL3 GAA MGAT1 HELZ2 RIPK1 CEBPB SLC15A3 KHNYN CTSH ENG
EMILIN2 LAPTM5 UNC93B1 SBNO2 ZNF710 PARP10 CTSA TCIRG1 MCL1 CD68 MYO9B FLII WDR1 SIGLEC9 ZSWIM8 PPP1R18 CXCL16 MSN HLA-A ELL CHST15 SLC38A10 ARHGEF2 MINK1 C1RL

Gene list: Systemic capillary leak syndrome
